Organism: Mus musculus
Source: Alliance of Genome Resources disease annotations
Evidence codes: IEA electronic annotation

Associated genes (3):
- Cd274 (CD274 antigen): marker via orthology, IEA based on CD274 (Hsa)
- Pdcd1 (programmed cell death 1): marker via orthology, IEA based on PDCD1 (Hsa)
- Mbl2 (mannose-binding lectin (protein C) 2): implicated via orthology, IEA based on MBL2 (Hsa)

Disease: cryptococcal meningitis
A fungal meningitis that has material basis in Crypococcus fungal infection.
Identifier: DOID:0080159
Synonyms: cerebral cryptococcoses; Cerebral Cryptococcosis; Cryptococcal Meningitides; Granulomous Cerebral Cryptococcoses; Granulomous Cerebral Cryptococcosis; Toruloma
Parent terms: is a fungal meningitis; is a cryptococcosis
